enterocyte, small intestine
Homo sapiens, Human Reference Atlas ASCT+B tables

Located in: Epithelium
Organ: small intestine
References: DOI: 10.1016/j.celrep.2021.108819

Gene markers (4):
HES1, BEST4, NEURL1, CA7
